Factor: ETV5 (ETS variant transcription factor 5)
Species: Homo sapiens
Database: ChIP-Atlas target genes
Method: ChIP-seq peaks within 1 kb of the transcription start site, averaged over public experiments; at most 1,000 genes are listed

Genes ranked by mean peak score (1000):
NPAS4, XKR7, AKIRIN1, MTRNR2L2, IQSEC3, CYP4V2, SNAP29, PI4KA, EXOC2, MRPL10, LRRC46, LUC7L2, FMC1-LUC7L2, FMC1, MTRNR2L8, ERLIN2, HTR5A, ANKRD13D, DECR1, U2SURP, SCNM1, LYSMD1, TEX10, BLOC1S5, SURF6,
UTP25, ZNF184, XRCC5, MKRN3, PSMD12, FBXW2, HPN, B3GAT3, GRPEL2, DR1, DYNLT2, ERMARD, FASTKD4, TBPL1, WASL, LRRC61, ACTR3C, MLLT11, CDC42SE1, ZSCAN12, KATNA1, TFAM, SNRPB2, LRWD1, ALKBH4,
SCFD1, TRIB3, RBM45, SLC45A4, PRMT3, CARS1, ZSCAN25, CALR3, C19orf44, LDAH, METTL18, FIRRM, UTS2B, CCDC50, TPK1, ITGB1, TNPO3, TMBIM6, GTF2IRD2B, MRPL38, BOD1L1, SNRPD1, DPY19L3, CHCHD5, SNRPB,
TOMM6, TAF3, SMIM14, CLTC, DEF6, THUMPD3, KANSL3, STK4, PACSIN2, RFESD, USE1, STMN3, KLHL18, KIF9, ADPRHL1, MYL12A, SEC14L1, BRIX1, CLN5, MRPS33, BLOC1S4, PRAME, SF3B6, FAM228B, TMEM248,
SIRT6, ANKRD24, JAGN1, KRT18, GTF2IRD2, TPM1, MAGOH, EEF2K, CCNL1, NPAT, ATM, TMEM230, RPS3A, STAM2, SDHAF3, COPS7A, CAPRIN2, TANK, SERPINB1, NSUN5, ARHGDIA, UBXN6, DNAAF2, HMGCR, BUD13,
STAT1, FOXN2, ERCC1, UBA52, ICAM1, DDX5, THOC5, PANK3, HNRNPLL, FKBP1A, ATG16L1, ARPC3, IDH3B, ZBTB38, HMGCS1, PSMD9, HPD, UFD1, CDC45, PPIL4, LHFPL5, CELSR3, ABI2, IPO4, CYREN,
ANKRD12, MFF, ZEB1, DNAJC1, RBSN, TNFRSF10B, PSRC1, CCDC174, EIF4EBP2, SPTLC1, DPP9, MDM4, ECT2, EFHC1, WNK4, PNN, ACY1, TOR1A, IPPK, RPL37, PALB2, DCTN5, PURB, EIF5A2, PCM1,
EPHA10, WDR44, SECISBP2, RMND1, DCPH1, GATAD2A, WASHC4, TMEM14B, ECI1, ATP5MC2, HIRIP3, USP32, CCDC77, ROBO3, METTL9, XPOT, RIPK1, SLC26A1, NUTM1, NOP10, ZC3H18, H4C3, UBR4, BAG6, COX20,
KDM5A, CHERP, DOP1A, ESCO1, CZIB, IQCH, GTF2H2C, AAGAB, MTMR2, GTF2H2C_2, NAT8, RPS7, GOLPH3, PUS10, PEX13, GTF2H2, NR1H2, MRPL53, RPL27, PAIP2, NIP7, COG8, MRPL40, HIRA, DAXX,
CORO1C, RRAS, PIGBOS1, PIGB, RAD50, ZBED11, L1CAM, RTL8A, MYL12B, ZNF425, ZNF398, TIPARP, H4C8, HARS2, HARS1, SKIC2, NELFE, P2RX6, CSNK1A1, SARS1, CCNT1, YARS1, S100PBP, PFKM, UGGT1,
ZKSCAN3, KCTD5, P4HB, PGK1, MED15, WDR27, SNRPC, C6orf120, PAQR4, GLRA1, RBM22, DBI, C2orf76, SCAMP4, ADAT3, FANCL, CAP1, FCHSD2, UBA6, CPLX2, POLR2C, TJAP1, NOL11, ATR, HDDC2,
CHAMP1, ZNF721, PIGG, NSUN6, ARL5B, WFDC3, TPRKB, DNTTIP1, SLC35A5, ATG3, PCCA, DDX42, CCDC47, POLI, ACTR3, ALKBH7, TUT7, PSMF1, C19orf25, ZNF408, ARHGAP1, ARPC2, ZNF165, RIC8B, BCL2L13,
NSA2, GFM2, ATP7A, ZFP64, RAB37, CRADD, COPS9, SLC9A8, ALG10, CYBA, TAF1B, DPY19L4, SLC35F5, SCAND3, SEPTIN9, ZBTB45, WASHC2C, RBM19, MED23, DDX46, NECAP2, GOLGA1, WDR45B, SMIM15, LONP1,
DMTF1, CATSPERD, KIFC1, PMPCA, ENTR1, ADPRS, MINDY2, TADA3, ARPC4-TTLL3, ARPC4, BZW1, BTBD1, ZNF696, CFLAR, TAF12, NFAT5, ZSCAN9, TBL3, MIA3, TJP2, PRKAG1, AP1AR, BLOC1S1, FZR1, STAU1,
DDX27, MKRN1, COA1, MOB4, ISG20, METTL5, MAD2L1BP, TSSC4, PTPN23, POLG2, CCAR2, GAPVD1, COQ3, VTA1, NMBR, NDUFS3, KBTBD4, FLOT1, NUP214, GNAI2, TAF13, GTF2A1, SEPTIN7, TMEM222, POMP,
KMT5A, GSPT1, NUP54, RIMOC1, AAR2, ACTB, NFX1, CLBA1, SLC30A6, CBLL1, RPS26, LYZ, TSSK6, SEC24A, NDUFA13, ACYP2, USPL1, HMGB1, RNMT, MIMS1, ZSCAN32, ZNF174, STYXL1, SPG11, DYNLT4,
BTBD19, ARF4, CIMIP5, SOWAHC, SEPTIN10, TERF2, LOC100289561, TMEM98, NME1-NME2, NME1, TBP, PSMB1, FAM8A1, ERCC6L2, CWC25, KLHL20, HEXA, VCF1, MTNAP1, UTP3, PDE12, STIL, GGT7, MRPS16, ZC3H10,
MAPK1, TRIM44, MTIF2, RHOF, PRKN, PACRG, MCM7, AP4M1, SRSF5, OVCA2, FDPS, NBN, EDEM2, BAIAP2, MRPL27, EME1, DNM2, PGS1, CYCS, C6orf89, PLXNB1, DUSP6, F2, RFWD3, MAP2K3,
SCP2, RGL2, RPS6, ZKSCAN1, RABGGTA, G3BP2, UNC50, NKD1, COA5, SCYL3, INO80C, SFSWAP, MORC3, LENG8, TPD52L2, SLX1B, SLX1A, BOLA2B, BOLA2, DYNLL1, SLC36A1, SLC25A45, TMEM60, PHTF2, ULK4,
FUT5, ROCK2, DDX39B, WDR55, HAL, UBXN2B, LONP2, ENDOV, ABCC11, SRFBP1, ZKSCAN8, TIMM23, THAP7, XPC, LSM3, SRD5A1, PPID, SENP1, PSMD14, TRMT6, MCM8, RNF216, ALKBH2, TPT1, SF3A3,
RABGEF1, SPRTN, EXOC8, ETV3, EP300, GABPA, ATP5PF, PEX12, UBL7, LSM5, ZNRD2, C18orf32, WDR53, FBXO45, SNRPE, SNAP47, JMJD4, AQR, POM121, MTHFD2L, TOP3B, SCAND1, ORC5, HNRNPF, ACVR1,
POLR2J3, MYBL1, MRPS34, EME2, BOLA2-SMG1P6, HEMK2, LOC388282, PLEKHG2, FAM120B, TUBD1, RPS6KB1, SOD2, EIF2S1, ATP6V1D, ITPK1, GOSR2, SRRT, UBLCP1, RRP15, PPIL2, ISOC1, PEX2, TRMT112, PRDX5, ARID4A,
SNUPN, PSMC5, FTSJ3, RSL24D1, OARD1, NFYA, EIF4A1, GINS3, RUSF1, PODNL1, DCAF15, NCSTN, COPA, VPS26C, MGST2, STK16, GLB1L, EIF1B, SIK2, WDR35, ORAI3, OPA1, GCFC2, THAP5, DNAJB9,
C16orf46, ALG10B, PDE11A, DDX19A, HIPK1, COPB1, HIGD2B, C19orf53, BBS4, WDR48, SCN11A, PPP1R11, ING4, MYDGF, CPT2, BIRC6, STMP1, LFNG, MIER1, DNAI4, DIAPH1, DDX1, EMC8, COX4I1, SLC25A20,
TINF2, BCLAF1, ORC4, MMAA, MBD5, GMCL1, RFX1, MSMO1, AP3S1, ALG13, TRMT11, VPS25, C11orf24, HPCA, TAF11, EGR1, TIGD1, THAP1, EIF4E2, BRAP, ACAD10, TIMM10B, ARFIP2, NSUN4, ZNF594,
ZCWPW2, USP1, AZI2, KLHL32, AHCTF1, ING5, SBNO2, RPL29, ERCC5, RPS14, LSR, BARHL1, SZRD1, NRL, DCAF11, EXOC5, AP5M1, MTFR1L, MRPS23, UBOX5, TM2D3, FASTKD5, MUL1, POM121C, UQCC4,
LAMTOR4, TTC23L, SRBD1, CXCL8, ZNF232, PLK4, CKS2, TOMM20, SMARCD2, GP1BB, SMG5, MYL6B, USP34, CIAO2B, CES2, ZNF473, ZFP36L1, VRK3, SRA1, DDX18, VPS72, RPS15, INTS4, SP2, NT5C,
STOM, SRSF9, ADI1, WDR24, TMEM268, ABCF1, ZNF121, TXNIP, SSBP1, DARS1, SAAL1, EXOSC4, CPEB4, YWHAB, TSG101, NUF2, AP4E1, SERINC3, RAPGEF6, AXL, TRAPPC6B, MAPK1IP1L, YBEY, MCM3AP, PUF60,
PROSER3, COMT, PRPF38A, PPP3R1, PPIH, ORC1, SLC33A1, SORT1, SMARCC2, FBXO22, ARL4A, ZNF384, ABCD3, ADH5, ASXL1, ALDOA, TMEM87A, GANC, RALY, CYB5R4, CCNDBP1, PDCD2, CDK11A, ANKRD18A, GATAD1,
DAD1, ZNF256, SLC60A2, TTPAL, LEMD3, TMC7, EAPP, SMIM26, RUVBL1, ETF1, UTP18, MBTD1, AGO3, ZNF497, POLR3GL, ANKRD34A, AATF, TTK, GEMIN8, AK2, TCTN3, RAD23A, ADAM17, CWC22, GTF3C3,
CTU1, AFG1L, GZF1, TM2D1, RAB5B, RABL2B, AURKAIP1, POLR2M, MTERF1, HOMER1, RRN3, ZNF518A, DCLRE1C, CDKAL1, KLHDC2, HJURP, CHMP7, CD2BP2, SNAP25, TRIP4, PDF, KRR1, SH3D19, KBTBD2, C10orf88,
TRNAU1AP, PYROXD1, ISY1-RAB43, ISY1, EIF3G, ZNF687, SRSF4, NUP58, UBFD1, ETV4, EARS2, ATXN2, SLX4, LAMTOR5, FAF2, C3orf86P, XRCC2, SEC31A, GLTPD2, GTF3C2, NDUFAF4, A2M, C1RL, ICE2, PRPF6,
ZNF24, TUT1, WDR74, STX12, CCL20, APOM, ZNF487, NCAM2, GTF2H3, EIF2B1, THOC3, MFAP3, FAM114A2, RRS1, TRMT2A, TRIM24, RANBP1, PCMT1, PUSL1, NOL7, ACAP3, UBR1, UBE4A, C2orf42, ZBTB9,
TMEM209, HSBP1, NGRN, CYTH2, SNU13, MRPS18C, HELQ, RMDN1, HS1BP3, TATDN1, NDUFB9, PDAP1, BUD31, TMBIM4, CEP135, NOP16, HNMT, HIGD2A, XRN2, SLC30A7, TIGD6, HMGXB3, CYP51A1, CHGB, LDAF1,
DNAH3, NOC3L, USP10, LTN1, BIRC2, ETFDH, CPSF6, C4orf46, UBA2, RINT1, EFTUD2, DNAAF19, CUL7, ZNF621, CIB2, TVP23B, NRAS, ZZZ3, DCAF10, SIKE1, CNPY3, AHSG, SUMO1, C15orf40, ASB6,
MEA1, KLHDC3, JMJD1C, FAM76B, CEP57, RAB5A, EFHB, SLC35E1, DRC4, GBA1, ZNF337, WASHC5, NSMCE2, ITGB5, TRIB1, PPME1, C2CD3, RBAK-RBAKDN, RBAK, KPNB1, MRPL17, RBM6, RFC1, NOL10, COMMD4,
ZFP91, TOR1AIP1, SLC35H1, PPP1R15B, CSTF2, CCT2, GPX1, ARMC9, CALU, DDX47, ZNF512, ZNF410, SRARP, FBXO38, GFOD2, ATIC, ACTR2, RPL24, SLC75A1, SECISBP2L, EIF2AK3, ADGRG3, ZNF740, PTRHD1, CSAD,
CENPO, PHB2, VPS37B, UBR2, SPHK2, RPL18, COPS7B, UQCC6, RBM34, TSNAX, MLX, MIA2, DSP, ZSWIM4, FRG1, SRSF1, BFSP1, NDFIP2, SLC39A13, MTMR4, AGL, SNX10, IST1, CCNH, RPL6,
MGAT1, ANKRD17, DNAJA3, WDFY2, RIOK1, MTF2, CAGE1, C18orf21, ASXL2, SNAPC5, TEFM, NID1, NAGK, BATF2, PARK7, SLC37A3, PPIP5K2, GIN1, SNRPG, RPS3, NIPAL2, CPOX, CACFD1, SIRT5, TRA2B,
RMDN2, PPP6R1, GPR35, SYVN1, POLR3B, TRIM13, SH3TC1, ACTR6, PPIL3, NIF3L1, ARHGAP22, RIC8A, BET1L, APPL2, EXOSC3, HSD17B11, ZFYVE16, LOC114841035, FKBP2, EXOSC6, ZBTB37, CLASP1, ZNF780A, TFRC, FUNDC2
